# SKN

Organism: Homo sapiens
Source: Harmonizome dataset COSMIC Cell Line Gene CNV Profiles
Set type: cell line
Association: gene-cell line associations by copy number variation of gene across cell lines
Measurement: copy number variation by microarray

A immortal human endometrium-derived cell line cell that has the characteristics: Estradiol-17 beta responsive leiomyosarcoma (Cell Line Ontology, CLO_0050881)

High copy number (53):
KCNQ2, FNDC11, HELZ2, ZBTB46, PTK6, OPRL1, ABHD16B, SOX18, UCKL1, SRMS, SLC2A4RG, DNAJC5, GMEB2, ZNF512B, SAMD10, UCKL1-AS1, C20orf204, PPDPF, PRPF6, RGS19, MIR1914, MIR647, NPBWR2, LIME1, ARFRP1,
EEF1A2, TPD52L2, TCEA2, ZGPAT, MIR941-3, MIR941-1, RTEL1, TNFRSF6B, STMN3, RTEL1-TNFRSF6B, RERE, SLC45A1, PARK7, ERRFI1, TNFRSF9, ELK2AP, SEPTIN14P20, MYT1, PCMTD2, HLA-DRB1, HLA-DRB5, HLA-DRB6, IGHG1, IGHE, IGHD,
ADAM6, FAM30A, LINC00226

Low copy number (4):
TMPRSS11E UGT2B15 SIGLEC14 HCG4B
